Transcription factor: ZNF333 (zinc finger protein 333)
Species: Homo sapiens
Database: ChEA3, Enrichr query co-occurrence library
Content: the 300 genes that most often appear with the factor in gene lists submitted for enrichment analysis

Co-occurring genes (298):
EGR1, NCOA3, HOOK2, KLHL24, POLR1G, CREBRF, PRKCSH, COLEC11, LRIG1, DDR2, CHD6, MELTF, SMIM29, PDPK1, RORA, ZEB1, RALGDS, PXDN, GADD45B, ZFHX3, PKN1, NFAT5, ARID5B, CTDSP2, KDM6B,
MXI1, DIP2A, HECA, ITM2C, NFIA, DHX8, PCDHGA5, MEF2A, ABCA1, LCOR, AAK1, ARRDC4, NR1D1, MAPK8IP3, PTPRS, JUNB, DPYSL2, FOXO3, C1D, EFNA2, WSB1, NEURL1, ETV6, ITPR1, ZNF25,
NEAT1, MECOM, ZBTB4, DNHD1, BAZ2B, NFIX, SRCAP, HHAT, SMAD3, RFX3, FANCA, ATXN1, VEGFA, NR4A1, SLFN5, BCL6, CTSB, BCL2, MRTFA, NFIC, BHLHE40, EMP3, SENP7, MEF2C, NR3C1,
CD44, ZMAT3, ZBTB40, CADPS2, CRISPLD2, FBXL20, CBX4, GSN, DLEC1, HBP1, TET2, TRAF3, SYNE1, PIGU, NKTR, BRWD1, KLF12, CIRBP, KLF7, ZEB2, DMTF1, FOSB, BIRC3, TMOD2, SVIL,
ZKSCAN1, MBNL1, ZFP36L1, PPP1R15A, TXNIP, JUN, CXCL10, FGFR1, DNAJB1, ZBTB20, SP100, NIBAN1, LTBP4, TCF7L2, ATF6, LDLR, TSC22D3, CELSR1, THBS1, MTSS1, SLC43A2, ELK4, KMT2E, FOSL2, FOS,
LGALS3, RNF213, PBX1, CUX1, NLRP4, CPEB4, TSC22D1, HSPA1A, SERPINB8, CD82, MCM2, VPS13C, LYST, KLF6, RUNX2, ANKRD12, BTN3A1, ICAM1, MON2, CAMTA2, ZMIZ1, IL11RA, MAFB, WNK1, TARBP1,
TNRC6B, MALAT1, ATF3, MEIS1, PGF, METAP2, SIPA1L2, MKNK2, STAT5B, KANSL1, CDKN1A, PLPPR3, STAT3, PDE4DIP, PHC3, IRF1, MRPS7, ZNF791, QKI, DST, PRDM2, TNKS, EZH2, NFKBIZ, FRMD4A,
FOXO1, PNISR, STARD13, CDH23, PTPRB, STAT6, KMT2C, PIKFYVE, NAV2, BPTF, LGALS1, ZNF589, RPS6KA5, MXD1, TGFBR2, DDIT4, ERN1, ID2, SOX4, ZC3H6, ASH1L, KIF1B, SMG1, NR2F2, TCF7L1,
TNRC6C, THRA, KMT2A, RSRP1, VPS13B, F11R, CAMK1D, CPA4, MXD4, KDM3A, FOXP1, DMWD, IRF2BP2, TIMP1, JMJD1C, AURKB, MMD, AHR, SOAT2, TGIF1, SEC31B, CCSER2, ATRN, SLC2A3, TPP1,
TCF12, TYK2, MECP2, CDK19, ABCA5, NDRG1, TLE4, ZNF266, TTBK2, JAG1, RERE, ZNF292, FRY, CHD9, TACC1, POPDC1, GNPDA1, FOXN3, RNF144A, RICTOR, ABCB1, CDC42EP3, APBB3, FTH1, ZBTB18,
VIM, CACNA1A, NLRP6, AKAP13, LENG8, SYNM, CDON, MDM2, TOGARAM1, PLEC, ZNF226, ZNF557, DNPEP, TNS1, HEY1, TSC22D2, RECK, MAP4K5, HMOX1, PCDHB16, TNS3, PIK3IP1, POLR2A, GALC, ARRDC3,
C1QTNF6, CBX7, ZNF117, USP34, PAG1, PLD3, GNS, SQSTM1, RHOB, VASH1, DAZAP2, SPTBN1, ZNF91, ABCA7, CYP21A2, PDE4B, MED13L, SOX6, CHD2, SLC38A1, AKAP12, SNX29, RELA
